# BUB1B

Organism: Homo sapiens
Source: Harmonizome dataset MSigDB Cancer Gene Co-expression Modules
Set type: co-expressed gene
Association: gene-gene associations by co-expression of genes across collections of microarray samples
Measurement: gene expression by microarray or RNA-seq

BUB1 mitotic checkpoint serine/threonine kinase B. This gene encodes a kinase involved in spindle checkpoint function. The protein has been localized to the kinetochore and plays a role in the inhibition of the anaphase-promoting complex/cyclosome (APC/C), delaying the onset of anaphase and ensuring proper chromosome segregation. Impaired spindle checkpoint function has been found in many forms of cancer. [provided by RefSeq, Jul 2008] (NCBI Entrez Gene Database, 701)

Genes (103):
ABCE1, ABCF1, ACTL6A, ANP32E, ARID3A, ASF1B, ASPM, AURKA, AURKB, BAZ1B, BUB1, BUB1B, CCNA2, CCNB2, CCT5, CDC20, CDC7, CDCA8, CDK1, CDK11A, CDKN2C, CEBPZ, CENPA, CENPM, CEP55,
CSE1L, DDX46, DLEU1, DNMT1, ESD, ESPL1, FANCI, GARS1, GINS1, GLMN, GMNN, GOT2, GTF2A2, HCFC1, HDAC2, HELLS, HJURP, HMMR, IARS1, IMMT, IPO5, KHSRP, KIF11, KIF14, KIF20A,
KIF20B, LMNB1, MARS1, MCM2, MCM3, MCM4, MCM6, MELK, MRPL39, MRPS18B, MTREX, NAGA, NASP, NCAPD2, NDC80, NSD2, NUDC, NUP205, OXCT1, PA2G4, PAICS, PCNA, PLAGL2, PLK1, PLK4,
POLD1, PRKDC, RACGAP1, RAD54L, RFC3, RFC4, RRM1, RRM2, SHMT2, SMC4, SPAG5, SRPK1, TARS1, TBXA2R, TCP1, TFDP1, TMC6, TOP2A, TPX2, TREX2, TRIP13, TTK, TYMS, TYRO3, UBE2C,
USP14, YARS1, ZWINT

Link: http://www.broadinstitute.org/gsea/msigdb/cards/MORF_BUB1B
